glycine N-choloyltransferase activity (GO:0047963)
Homo sapiens, miEAA, GO Annotations indirect mature

microRNAs (9):
hsa-miR-5590-3p, hsa-miR-186-5p, hsa-miR-3133, hsa-miR-335-5p, hsa-miR-492, hsa-miR-340-5p, hsa-miR-142-5p, hsa-miR-32-3p, hsa-miR-4311
